Organism: Bos taurus
Source: Gene Ontology annotations
Aspect: biological process
Evidence codes: IBA biological aspect of ancestor; IEA electronic annotation

Genes annotated directly (2):
- MFSD2A: involved in, IEA
- SPNS1: involved in, IBA; IEA

GO term: lysophospholipid transport
The directed movement of phospholipids into, out of or within a cell, or between cells, by means of some agent such as a transporter or pore. A lysophospholipid is a phospholipid that lacks one of its fatty acyl chains; it is an intermediate formed during digestion of dietary and biliary phospholipids.
Identifier: GO:0051977
Parent terms: is a phospholipid transport; is a carbohydrate derivative transport
Child terms with annotated genes: lysophospholipid translocation (1)
